Z4
Caenorhabditis elegans, WormBase anatomy annotations

Somatic gonad precursor cell

Identifier: WBbt:0004574
Parent terms: is a embryonic cell; is a somatic gonad precursor

Genes expressed here (49):
- lin-28 (Protein lin-28): WBPaper00056194
- mig-5 (Segment polarity protein dishevelled homolog mig-5): WBPaper00028396
- cki-1 (Cyclin-dependent kinase inhibitor 1): WBPaper00003201
- mdf-1 (uncharacterized protein): WBPaper00031557
- unc-39 (Homeobox protein unc-39): WBPaper00024327 | enriched, WBPaper00061340
- ehn-3 (Zinc finger protein ehn-3): WBPaper00056826 | enriched, WBPaper00061340
- mig-2 (Ras-related C3 botulinum toxin substrate 1;Signal recognition particle protein): WBPaper00002878
- fkh-6 (Forkhead transcription factor fkh-6): WBPaper00006485 | enriched, WBPaper00048690
- ckb-3 (Putative choline kinase B3): WBPaper00048690 | enriched, WBPaper00048690; WBPaper00061340
- lin-26 (Transcription factor lin-26): WBPaper00002551; WBPaper00003169; WBPaper00006399
- inx-22 (Innexin): WBPaper00045691
- K03B8.8 (Conserved secreted protein): WBPaper00048690 | enriched, WBPaper00048690; WBPaper00061340
- hnd-1 (Hand transcription factor 1): WBPaper00006002 | enriched, WBPaper00061340
- inx-14 (Innexin-14): WBPaper00045691
- dgn-1 (Dystroglycan 1): WBPaper00027321 | enriched, WBPaper00061340
- daf-12 (Nuclear hormone receptor HR3;Nuclear hormone receptor family member daf-12): WBPaper00004181
- hlh-2 (Helix-loop-helix protein hlh-2): WBPaper00039950
- egl-27 (Egg-laying defective protein 27;GATA-type domain-containing protein): WBPaper00037946
- gem-4 (Nicotinic receptor-associated protein 1): WBPaper00006177 | enriched, WBPaper00048690
- mcm-4 (DNA replication licensing factor mcm-4): WBPaper00037904
- lag-2 (Protein lag-2): WBPaper00051420 | enriched, WBPaper00048690; WBPaper00061340
- sdz-1 (Skn-1 dependent zygotic transcript 1 protein): WBPaper00048690
- pes-1 (Forkhead box protein pes-1): WBPaper00001926; WBPaper00042262; WBPaper00048690 | enriched, WBPaper00048690; WBPaper00061340
- mnp-1 (Matrix non-peptidase homolog 1): WBPaper00031840
- dsh-2 (DiSHevelled related): WBPaper00025200
- prps-1 (ribose-phosphate diphosphokinase): WBPaper00056826 | enriched, WBPaper00061340
- nhr-111 (Nuclear hormone receptor family member nhr-111): WBPaper00041200 | enriched, WBPaper00061340
- catp-6 (Cation-transporting ATPase 13A3;Cation-transporting P-type ATPase N-terminal domain-containing protein;putative cation-transporting ATPase catp-6): WBPaper00044313 | enriched, WBPaper00061340
- ceh-8 (Homeobox domain-containing protein;Homeobox protein ceh-8): WBPaper00048690 | enriched, WBPaper00048690
- mig-38 (Abnormal cell migration protein 38): WBPaper00041230
- wdr-5.1 (WD repeat-containing protein wdr-5.1): WBPaper00032309
- nhr-25 (Nuclear hormone receptor family member nhr-25): WBPaper00028371
- inx-21 (Innexin): WBPaper00045691
- gem-1 (MFS domain-containing protein): WBPaper00032439 | enriched, WBPaper00061340
- swt-3 (Sugar transporter SWEET1): WBPaper00051525
- mir-237 (ncRNA): WBPaper00026854
- ife-4 (Eukaryotic translation initiation factor 4E-4): WBPaper00057093
- mdl-1 (Mad-like protein 1): WBPaper00003190
- gon-4 (GON-4-like protein): uncertain, WBPaper00004450
- gon-14 (HAT C-terminal dimerization domain-containing protein): WBPaper00024213; WBPaper00026963
- egl-43 (Zinc finger protein egl-43): WBPaper00003422 | enriched, WBPaper00048690
- gvd-1 (Mediator of RNA polymerase II transcription subunit 21): WBPaper00066528
- inx-8 (Innexin-8): WBPaper00045691 | enriched, WBPaper00048690
- inx-9 (Innexin): WBPaper00045691 | enriched, WBPaper00048690
- mig-6 (Papilin): WBPaper00028783 | enriched, WBPaper00061340
- mir-84 (ncRNA): WBPaper00026854
- tra-1 (Sex-determining transformer protein 1): WBPaper00024274 | enriched, WBPaper00048690; WBPaper00061340
- F52D2.7 (uncharacterized protein): WBPaper00048690 | enriched, WBPaper00048690
- R11A5.3 (uncharacterized protein): WBPaper00048690 | enriched, WBPaper00048690

Genes expressed here: WBPaper00034665 (4):
cgef-1, ect-2, pix-1, tag-77

Genes expressed here: enriched, WBPaper00048690 (461):
ceh-86, Y59E1B.1, Y32G9B.1, W01C9.1, cest-27, lam-3, C06G1.1, K08D9.4, ptr-16, F26A1.3, rnf-1, irld-21, C34B7.1, uggt-2, T10C6.7, Y106G6A.4, elf-1, inx-11, cyp-13A10, R11H6.4, C27D9.1, C01G8.1, coel-1, T03E6.9, nrf-6,
rft-1, F19B10.5, ztf-26, F23C8.1, str-220, fbxa-76, unc-119, cest-25, pqn-73, F42G2.2, K07A1.13, nhr-112, catp-1, C10A4.10, ctl-3, C15C7.6, fmo-5, cpd-2, C06C3.10, nhr-170, C50E10.2, haf-6, Y55F3C.9, fbxc-39, fbxb-3,
F20C5.5, F19B2.6, col-81, F38E11.9, F46C8.8, Y46G5A.7, fbxa-143, R06C7.2, nac-2, nhr-76, C06B3.7, nhr-212, acp-3, fbxa-189, zipt-17, F23D12.10, Y71F9B.9, dbd-14, nhr-282, H03G16.5, Y47G6A.3, nhr-286, F45E4.5, C48B4.13, mab-7,
C35A11.2, nhr-92, nhr-122, T10B5.2, F23F12.3, nhr-205, rnh-1.2, T07A5.7, C08F1.11, F42C5.3, H16D19.4, C55C3.1, T23F6.5, K04H4.5, F54H12.5, xtr-2, crn-4, M60.7, C50B6.9, mltn-1, ncr-2, W04G5.8, nhr-148, moe-3, Y43D4A.5,
K03H9.3, fbxc-40, F14B8.6, C49C3.15, F16A11.1, lips-10, Y87G2A.2, C27B7.7, C52G5.2, hrg-9, ptr-15, nhr-115, che-14, tag-275, K02E10.6, cutl-23, T04A6.3, cutl-14, F21G4.5, tag-340, Y81G3A.4, K09C4.9, C30F8.3, ZK616.2, Y11D7A.7,
F36H9.5, F43G6.4, Y54G2A.40, mut-14, hal-3, set-12, let-383, arrd-22, ZK637.4, C48B4.8, zipt-2.2, glna-1, dsl-3, F21G4.1, C24B5.4, F56H11.2, rrf-2, sod-3, pugs-9, nhr-206, oac-7, col-14, chil-24, F41C3.1, F10D11.6,
gpdh-1, F53H4.3, C49C3.10, dbd-15, F32D1.7, nhr-139, C29G2.2, gbh-1, C06C3.4, F48G7.10, M02D8.3, Y6E2A.4, F44F4.3, oga-1, R10E9.3, lst-1, F59B2.8, T05A8.7, W03F9.4, M04D8.5, efhd-1, F32D8.8, F25B3.5, csa-1, nnt-1,
ZC308.4, C01G6.3, dyf-4, igdb-3, Y82E9BR.1, F16B12.7, F49E2.2, Y56A3A.33, spig-16, ttbk-8.1, F26A1.9, col-181, Y81B9A.2, ZK899.2, T10B11.5, R10E11.9, C10A4.7, T28F4.3, C17E4.1, H20E11.3, ist-1, fbxb-45, gtnt-51, R02E4.1, nhr-162,
F59B2.9, D1044.1, fbxa-72, Y73C8B.1, fbxa-188, F13A7.11, acs-21, phf-31, col-101, btb-10, B0034.1, ZK1055.6, sir-2.3, col-137, fbxa-120, C50H2.7, C03B1.14, C24D10.5, B0546.4, Y47H10A.2, josd-1, skr-4, F13A2.9, nas-6, T17H7.7,
oct-2, nhr-256, mboa-1, fbxa-69, memi-3, T09B4.4, nhr-163, fbxa-128, K08H2.4, nhr-193, adt-3, C10A4.1, Y42A5A.1, F55G1.7, F37B12.1, cyp-31A2, ptr-18, W06D4.3, ugt-20, pals-27, toh-1, C07B5.6, fbxa-2, col-73, slcf-2,
Y39H10B.2, chtb-2, ptr-23, C27B7.6, duxl-1, F23C8.7, T18D3.6, T16G1.2, grl-3, ZK632.10, R07E5.6, fkb-7, mom-1, C16C10.9, pals-31, F17A2.13, Y46G5A.8, cyp-34A2, pstk-1, T04A6.2, ceh-83, Y6E2A.5, snrp-40.2, C54D10.13, C24H10.3,
afmd-2, npr-45, Y42H9AR.2, C06E4.8, B0212.3, T14G8.2, F58E6.13, F47G3.3, atg-10, C56E6.2, nhr-152, gtnt-4, C10A4.3, Y71A12C.2, R11G1.7, nhr-140, R11.3, meg-3, Y42H9AR.5, ZK180.5, lips-7, spr-3, dbd-13, T21E8.4, C49F8.1,
C39B10.4, fkb-4, Y71H2B.8, F42A8.1, K08C7.4, F55G11.1, sulp-4, acdh-5, vab-23, T10B5.10, pgph-3, fbxa-115, npax-2, sbp-1, fbxa-83, F15B10.3, C12D12.3, T12G3.4, col-97, slc-36.3, W01C9.2, srg-34, F09F7.5, elo-4, F01D5.10,
Y58A7A.3, C31C9.7, ZK930.4, nhr-94, C31H5.7, col-63, F42C5.4, adt-1, C29F9.5, EEED8.15, F32H2.11, irk-2, Y37A1A.4, C30G7.5, F59E11.5, W01A8.2, fbxa-179, F54B11.8, sdc-2, zmp-1, cec-2, T10E9.8, C14A4.7, twk-22, dpy-17,
srp-2, nhr-116, fbxa-63, B0454.6, ceh-82, ZK355.2, nhr-271, hlh-33, pho-10, fbxa-168, tmem-135, F37B4.10, F39D8.3, gtnt-58, F55G1.6, F34H10.4, C33A11.2, R09D1.12, nas-7, acs-17, lab-2, gpa-8, F47B10.9, T23B12.5, M163.1,
col-48, C43E11.5, gst-9, C39B10.3, K04G2.7, rpn-6.2, mlc-7, tbx-9, Y39B6A.42, ugt-3, C35E7.5, F23C8.3, R11G1.2, Y7A5A.2, T06G6.4, T08G5.3, lin-46, asm-1, C06B8.7, T22B2.3, T24C12.1, C17E4.11, F59E11.6, C14C11.2, F12E12.12,
F32D8.3, F25B3.4, nas-30, mam-2, mes-1, F21A3.3, C18H9.5, R07E5.4, prx-11, K08B5.1, T13F3.8, H12D21.10, T27A1.1, jud-4, F15B9.8, B0496.1, col-124, dbd-3, F19G12.4, T01C3.11, gpa-9, F08C6.5, ptd-2, F14F9.4, clec-169,
cyp-34A6, F58E2.3, Y51A2D.21, pes-8, B0403.5, Y54F10BM.13, F19B10.4, nhr-211, fbxc-51, clec-180, mod-5, fbxc-42, C32D5.12, Y38A10A.2, sptf-2, Y40A1A.1, B0454.5, txbp-3, K09C4.7, cutl-29, ZC123.1, C32B5.15, ubc-22, M05D6.9, T20B12.4,
zif-1, spig-17, nhr-180, nlp-88, B0205.4, F32D8.7, lep-5, tasp-1, glt-5, nhr-167, T20D4.7

Genes expressed here: enriched, WBPaper00048690; WBPaper00061340 (75):
- ZK945.4 (putative RING finger protein ZK945.4)
- C50H2.4 (Homeobox domain-containing protein)
- T24E12.10 (BRCT domain-containing protein)
- sdz-27 (SKN-1 Dependent Zygotic transcript)
- cyp-13A1 (Putative cytochrome P450 CYP13A1)
- aak-1 (5'-AMP-activated protein kinase catalytic subunit alpha-1)
- gad-2 (G_PROTEIN_RECEP_F1_2 domain-containing protein)
- nta-1 (DeHydrogenases, Short chain)
- F32D1.8 (BSD domain-containing protein)
- C36B7.4 (uncharacterized protein)
- T22C8.4 (C2H2-type domain-containing protein)
- K06B9.6 (uncharacterized protein)
- ZK1290.5 (putative oxidoreductase ZK1290.5)
- cog-1 (Homeobox domain-containing protein)
- C29F9.6 (histone acetyltransferase)
- Y47G7B.2 (DUF4781 domain-containing protein)
- F14H12.6 (uncharacterized protein)
- C48B4.9 (uncharacterized protein)
- F31B9.3 (CDC37_C domain-containing protein)
- fbxc-52 (F-box C protein)
- lsy-12 (Histone acetyltransferase lsy-12)
- T04D3.1 (NTF2 domain-containing protein)
- H05L14.2 (RING-type E3 ubiquitin transferase)
- fbxc-36 (FBA_2 domain-containing protein)
- ceh-75 (Homeobox domain-containing protein)
- F55B12.10 (Thymosin beta-4)
- sprp-4 (C2H2-type domain-containing protein)
- C47D12.5 (CUB domain-containing protein)
- lido-6 (ARID domain-containing protein)
- gpx-6 (Glutathione peroxidase)
- C36B7.2 (Protein kinase domain-containing protein)
- F02E11.3 (ORF56)
- T16G12.4 (DUF2700 domain-containing protein)
- abhd-5.1 (Abhydrolase domain-containing protein abhd-5.1)
- hsp-70 (Heat shock protein 70)
- F55D12.5 (Activin_recp domain-containing protein;Serine/threonine-protein kinase kinx)
- slc-9B.2 (Cation/H+ exchanger transmembrane domain-containing protein)
- aakg-5 (CBS domain-containing protein)
- T24E12.11 (EF-hand domain-containing protein)
- C27A12.4 (C2H2-type domain-containing protein)
- F19B10.2 (HOOK domain-containing protein)
- Y6B3B.1 (Titin-like)
- ZK688.7 (uncharacterized protein)
- C03B1.4 (uncharacterized protein)
- cyp-13A2 (Putative cytochrome P450 CYP13A2)
- C03B1.3 (uncharacterized protein)
- T20F5.7 (RING-type domain-containing protein)
- ntl-2.2 (NOT2/NOT3/NOT5 C-terminal domain-containing protein)
- F13A2.4 (Gag-pol polyprotein)
- F56C9.3 (Cation efflux protein cytoplasmic domain-containing protein)
- fbxa-90 (F-box domain-containing protein)
- W01A11.1 (Epoxide hydrolase;Microsomal epoxide hydrolase)
- F13A2.2 (t-SNARE coiled-coil homology domain-containing protein)
- sago-1 (Piwi-like protein)
- plc-2 (Phosphoinositide phospholipase C)
- F14H12.7 (uncharacterized protein)
- F59E11.7 (T20D4.11-like domain-containing protein)
- C36A4.11 (uncharacterized protein)
- F53C3.8 (Protein BRANCHLESS TRICHOME)
- C48B4.10 (uncharacterized protein)
- F19B10.10 (DUF7809 domain-containing protein)
- F13A2.5 (M-phase phosphoprotein 6)
- C33A12.19 (Neuropeptide-Like Protein;Transposase)
- H09G03.1 (ncRNA)
- T25G12.11 (Calcium uniporter protein)
- twk-5 (Potassium channel domain-containing protein)
- F14H12.8 (uncharacterized protein)
- clp-9 (Calpain catalytic domain-containing protein;RanBP2-type domain-containing protein)
- best-15 (Bestrophin homolog 15)
- ocam-1 (ONECUT (homeobox) Associated Motif containing)
- T03E6.8 (Serpentine Receptor, class H)
- F28B12.1 (uncharacterized protein)
- fbxc-50 (F-box domain-containing protein)
- sod-5 (Superoxide dismutase)
- F13A2.1 (Neuropeptide-Like Protein)

Genes expressed here: enriched, WBPaper00061340 (211):
K10H10.10, appg-2, dpf-4, ZK593.2, H05L14.3, strl-1, ccch-1, T24D5.3, F56C9.6, T02G6.11, C44B11.6, egl-44, R160.3, srx-23, usp-33, F14H12.17, F32A5.8, pyr-1, D2045.7, C39B10.7, F42A10.6, dhs-19, mec-9, sma-2, sbt-1,
B0041.11, parg-1, Y9C9A.16, Y73E7A.3, ZK742.3, C50H2.5, T22D1.17, unc-83, spon-1, pyk-1, ten-1, F40E12.1, eef-2, snn-1, tbc-12, plc-3, W04A8.5, pyc-1, haf-1, D1054.10, egl-3, pld-1, daf-5, Y46G5A.15, erp-44.3,
C09G9.1, ZK593.3, nhr-38, clp-1, rpl-12, nhj-1, tag-89, sid-5, M151.4, T21B10.4, nhr-7, F46H5.3, unc-132, F19C7.3, F18G5.6, F21C10.3, cyp-33E2, tbx-11, F26D2.15, kvs-2, Y62H9A.7, K09E9.7, nhr-104, ttr-41, npr-43,
unc-30, B0238.9, srlf-34, rig-4, abhd-5.2, F37C4.5, F13A2.10, ent-2, Y48G1A.1, endu-1, spch-1, cyp-33C9, T24E12.3, nhr-132, hrpk-1, F19B10.13, D1054.9, ptr-5, T11B7.2, T01C3.3, C06E4.3, ttr-47, F28B12.6, gei-8, sre-16,
ipla-3, pyk-2, lmn-1, neg-1, C44C10.7, mop-25.1, nep-12, cwn-1, ZC455.1, F25D1.5, F26B1.1, B0563.8, K02E11.5, gst-7, ergo-1, nhr-182, M02B1.3, F53C3.7, fum-1, sma-10, glt-7, nhx-4, dhs-23, hsp-12.3, mct-6,
ogdh-1, T16G12.10, ensh-1, M151.3, C34F11.8, rpl-7A, K08B5.2, sea-1, imph-1, acl-12, hir-1, K02D3.1, T23G11.1, cpi-2, ndk-1, T16G12.12, F57G9.3, ari-1.2, K03B4.2, lec-4, skpo-1, nid-1, K09A9.8, lact-7, Y7A5A.3,
mca-1, marg-1, R74.8, R160.4, R53.5, tct-1, cdr-7, C56G2.5, alh-1, R07B7.8, vps-13A, C18E3.3, fipr-10, F18C5.10, grl-21, vab-8, ZK154.6, Y39B6A.5, plag-15, K05C4.3, snf-3, F19B6.1, skr-3, F29A7.4, C13F10.1,
F28H7.2, T20F5.6, eef-1B.1, pnc-1, prkl-1, C34E11.2, ZC239.6, fbxa-24, rmd-1, dap-1, C27A7.5, Y105C5A.508, shc-2, hsp-12.6, ssu-2, cutl-28, sqv-5, pgp-2, F25B5.3, eef-1G, srd-59, ttr-15, cysl-3, dep-1, npr-35,
let-381, pal-1, lbp-1, ech-1.1, lec-1, nex-1, apx-1, kdin-1, C38D4.7, fat-1, K08D8.5
